Organism: Mus musculus (genes given as human orthologs)
Source: Harmonizome dataset MPO Gene-Phenotype Associations
Set type: phenotype
Association: gene-phenotype associations from phenotyping studies of knockout mice
Measurement: association by various assays depending on phenotype

Genes (2):
- CD44 (CD44 molecule (IN blood group))
- HAVCR2 (hepatitis A virus cellular receptor 2)

Gene list: abnormal activation-induced cell death of t cells
any anomaly in the process of the type of T cell apoptosis that occurs towards the end of the expansion phase following the initial activation of mature T cells by antigen and is triggered by T cell receptor stimulation and signals transmitted via various surface-expressed members of the TNF receptor family such as Fas ligand, Fas, and TNF and the p55 and p75 TNF receptors (Mammalian Phenotype Ontology, MP_0010670)
Link: http://www.informatics.jax.org/searches/Phat.cgi?id=MP:0010670
